Cell type: Osteogenic cells, Blood
Species: Mus musculus
Database: singleCellBase
Papers: A Cellular Taxonomy of the Bone Marrow Stroma in Homeostasis and Leukemia
Tissue: Blood

Markers, PMID 31130381 (1):
Bglap
